GO term: UDP-N-acetylglucosamine 4-epimerase activity
Species: Xenopus laevis
Database: Gene Ontology annotations
Description: Catalysis of the reaction: UDP-N-acetyl-D-glucosamine = UDP-N-acetyl-D-galactosamine.
Identifier: GO:0003974
Parent terms: is a racemase and epimerase activity, acting on carbohydrates and derivatives
Aspect: molecular function
Evidence codes: IEA electronic annotation

Genes annotated directly (2):
- gale.S (UDP-galactose-4-epimerase S homeolog): enables, IEA
- gale.L (UDP-galactose-4-epimerase L homeolog): enables, IEA
